Organism: Homo sapiens
Source: MSigDB 2026.2.Hs, GO biological process

Members (842):
CRYL1, TWIST1, FAAH2, PLA2G10, CYP4Z1, C1QTNF9, ADH7, STAR, CPA1, GCDH, ALOX15B, APOC1, TRIB3, HIBCH, CTHRC1, SLC25A16, DLAT, SLC27A5, TPST2, AASDHPPT, PFAS, ACAD8, MTHFD1, DHTKD1, ADH1B,
MTHFD1L, D2HGDH, PPARD, AVP, ADH6, DECR2, ADI1, GGT3P, ACOT7, RIMKLA, CYP1B1, CES2, MFSD2A, HSD17B8, TYSND1, ACSM6, AASDH, NANP, ACOT8, GAD2, PRODH2, ADH1A, ACSM4, ACAT1, PEX2,
SRC, CYP2C9, ABHD3, TXN2, MIR21, ACSM3, PRKAG2, VNN1, FADS2B, PKLR, HTD2, ETFDH, HNF4A, OTC, HDAC4, EPHX1, MTHFD2L, CYP4A11, SIRT2, DGLUCY, CYP8B1, GSTM2, UGT1A3, DCAF5, HACL2,
MTARC1, BCAT1, GLYATL1B, MGST2, ALDOC, CYP4F11, FADS6, BRCA1, SLC2A3, LONP2, AOAH, GBA2, AGMAT, GLUL, FOXK1, ANGPTL4, HLCS, ADSS2, AVPR1A, OSBP, GSTM1, THEM4, SLC27A6, TDO2, MAT1A,
CD38, MTOR, DPEP3, CLN3, DBI, SLC2A1, TPH1, CPS1, HACD1, PRKAG3, PHYH, PANK2, SLC4A4, PARK7, CYP4F12, SUCLG1, SEPHS1, PLA2G5, AWAT1, MDH2, ACACB, ADTRP, AIG1, CYP3A5, PGD,
VDAC1, ERLIN2, MCEE, ACBD4, ALDH4A1, KIF12, PLIN5, PARP16, FOXK2, RIDA, GLDC, GGTLC2, BCKDHB, MTLN, PLA2G4D, AS3MT, OXSM, NR1H4, SLC6A8, TNFRSF1A, NADSYN1, DHFR, GCSH, AKR1C3, ALOX15,
ART4, TAT, SLC19A1, GCKR, RBP1, CYP26B1, GAPDHS, CBS, AMDHD2, IL4I1, AUH, CLSTN3, MDH1B, SUCLA2, MIR182, SLC22A13, IDO1, GNE, GIT1, DEGS1, SLC25A51, IRS1, GGTLC3, HIBADH, AMT,
PTGR1, LIPC, SLC27A1, MECR, DLD, GCLC, HPD, ALDH1A3, UGT2A1, ARNT, PDPR, CYP2A7, CYP2B6, DHRS9, HSD17B4, PHGDH, TPH2, PAH, FBP1, UROS, GPT, LPIN3, MCCC2, SCPEP1, GCLM,
ACSL5, CARNMT1, MCCC1, LTA4H, FOLH1, ACOT9, ALDH5A1, ALDH1A1, OSBPL2, DPEP2, HPGDS, PTGR2, ABHD6, PARP10, PNLIPRP1, PLA2G4C, DDO, AKR1A1, BLOC1S6, CMAS, UCP2, ATCAY, ETFBKMT, SULT2A1, MTHFS,
P2RX7, ACSM2B, ACADL, ACOT6, CYP2E1, ACADSB, GPIHBP1, FLCN, PNLIPRP3, DAO, ECI2, SLC27A4, MRS2, GGTLC1, TPST1, LDHAL6A, HYI, ADPGK, ASRGL1, WDTC1, HAO1, MARS1, SIRT6, FABP5, ERLIN1,
ASS1, HEMK2, CYP2C19, FA2H, IDH2, ACAA1, ALDH1L1, CYP4F22, ETFB, ECHDC1, HSD3B7, UGT1A10, PARP9, SLC34A1, HDC, FOLR2, PFKFB3, LPGAT1, DAGLA, LPIN2, PFKM, ACAD9, PIPOX, CYP2S1, HSD17B12,
OGDH, HMGCL, ELOVL4, EIF6, PRXL2C, EDN2, ETFA, CYP2J2, CSGALNACT1, ABCD2, UBR4, MLXIPL, GSTZ1, GAD1, PIBF1, SLC25A2, MPST, PCCB, APPL2, ARG2, ACSBG2, SLC25A17, NAIP, MLYCD, ALDH6A1,
ACOT4, ABHD1, NPL, CS, BTD, ENO1, CYP46A1, ANKH, MID1IP1, IDO2, ACMSD, ADH4, CYP39A1, SLC23A2, SLC46A1, NR1H3, HADHB, PLA2G4B, LDHB, ELOVL6, ACSF2, TST, IDH3A, PCBD1, FGFR4,
CBR4, FAHD2A, GATM, OLAH, DHFRP1, BHMT, FAH, PLA2G4A, FASN, APOA5, CD36, SLC35A1, ACOX3, NMRK2, PCK1, CBFA2T3, EDN1, MIR132, PLA2G3, PRODH, CRAT, HACL1, IDH3G, SDHA, CYP2C8,
PPP2CA, CYP2F1, MGLL, DPYD, MTAP, SULT1C3, JMJD8, HMGCLL1, MIR342, BDH2, VNN2, ME3, CYP2W1, SLC25A32, SLC45A3, AKT1, PGK1, GGT1, EP300, ACSBG1, SRR, SIGMAR1, ACOXL, PLAA, PON2,
GNMT, PTGES, SULT2B1, ACAD10, PON1, AKR1C1, HNMT, MGAT4A, ABCD4, HAO2, BHMT2, AHCYL2, L2HGDH, LDHD, SULT1A2, CAD, ACBD5, PRKAG1, BCKDHA, ABCB11, SLC2A6, PDK3, PAPSS2, SLC27A3, MTARC2,
LTC4S, KLHL25, SULT1B1, UGT1A6, PNLIPRP2, CYP26A1, PPM1K, FGF19, CYP4V2, SHMT1, ECI1, NR5A2, CSAD, CDO1, GSTM4, ZBTB20, PPARG, PLA2G1B, APOC3, PTGS2, ALDH7A1, CYGB, TH, FAHD2B, GLUD2,
PFKFB2, BCKDK, CYP26C1, ECHDC3, ALOX12, SRD5A2, CARNS1, ABCD1, UGT2A2, CBR1, SEPHS2, HAAO, AMACR, LIPT2, PRMT3, PNPLA8, ATIC, AKR1D1, SIRT4, CYP3A7, PFKFB4, CYP7A1, ENO4, EHHADH, ACSM2A,
IGF1, MTRR, INSR, UGT1A4, ABHD10, MRI1, GRHPR, IFNG, HSD17B10, LDHAL6B, SCP2, ACSL3, PLA2G15, ENOPH1, MSMO1, ENO2, ASPA, GSTP1, CEACAM1, ECHDC2, GGTA1, HIF1A, ECH1, PEDS1, NPC1,
IDH3B, ACSL1, ACAA2, SLC25A42, NUDT19, UGT1A9, GCAT, AASS, PKM, DDAH1, CYP3A4, INS, SLC16A1, CAV1, TPI1, PRG3, UGT1A8, RDH10, BCAT2, MMUT, BPGM, MIR96, CYP4B1, KMO, ACBD7,
NR1D1, XYLB, ALOX12B, PYCR3, MIR210, HPGD, AKT2, AKR1C8, SGPL1, XBP1, PNPLA3, SLC16A3, SDSL, TIGAR, CYP27C1, ACO2, APP, GHSR, DLST, ACSF3, ASL, ABCC1, GOT1L1, ACOX2, AADAT,
CPT2, ACSL4, CYP2C18, ABCD3, CASP1, ALDH8A1, CYP2U1, ELOVL3, ADH5, PAPSS1, LEP, SEPSECS, CYP4F2, ARG1, ALDH18A1, DBT, ELOVL5, FAAH, CPT1A, ACSL6, RPTOR, ACOX1, STING1, MIR204, ALOX5,
MIR766, ALOXE3, SIRT1, ENPP1, FABP2, CROT, PROX1, ASAH1, PTGR3, AGXT2, TRIM63, BPHL, FN3K, GPT2, PANK4, IDH1, SLC27A2, NAGS, UGT1A7, PRKACA, ALDH1L2, GNPDA2, GGT7, PTGES3, PFKFB1,
ABAT, KGD4, AKR1B1, TPK1, NDUFAB1, ACACA, OSBPL1A, PDHA1, GDF15, ACOT1, MTHFD2, ZBTB7A, DGAT2, PLA2G2F, SDS, MIR33A, MCAT, UGT1A1, SULT1A1, ELOVL7, ALOX5AP, LDHA, ABHD14B, PNLIP, FH,
SULT1C4, RIMKLB, SORD, CYP1A1, PTGIS, NANS, ACADS, SULT1E1, MIR185, SDHB, NOXRED1, PDHB, CPT1C, OGT, P4HB, NAMPT, PSPH, QPRT, NR1H2, IL1B, CRYM, ACAD11, NOS1, PDHA2, MGST3,
ME1, ARHGAP11B, CYP4A22, CPT1B, SLC5A6, OAT, CES1, GOT2, GGT5, STARD4, GSTO1, AGXT, PER2, HK2, GCK, PDP1, HACD2, NOX4, ADH1C, HACD3, GPI, ST3GAL1, HOGA1, ACLY, TECR,
GLS2, GLYATL1, PGAM4, AMDHD1, CYP2D7, PM20D1, SOX9, MLST8, PSAT1, SLC23A1, PGAM2, UROC1, NOS2, ACADM, NAXD, ELOVL2, GLS, PGM1, ACSM1, NAGK, DAGLB, ASAH2, LIPG, CYP4F3, ADIPOR1,
FPGS, GLUD1, CYP27A1, PDHX, ACSS1, AKR1C2, ADIPOR2, PSEN1, HGD, ECHS1, ADIPOQ, CYP1A2, HKDC1, LPL, MTR, PTGES2, ASNS, GLYAT, GSTO2, ACOT11, AOX1, FADS1, KYNU, BCO2, FMO1,
CYP2A6, GPX4, GGT2P, COP1, EGLN2, UGDH, BLMH, MIF, MIR548P, ACO1, NNMT, ENSG00000293349, PGAM1, MDH1, PYCARD, AKR1C4, CYP2A13, SLC25A21, NUPR1, FABP3, DHRS3, FADS3, GNPDA1, ENSG00000274276, CYP4F8,
GSTA1, CYP2D6, PRKAA2, ACSS2, DPEP1, KAT2B, PCCA, TMEM135, SLC5A8, NAAA, PYCR2, NIT2, SCD5, ALDH1A2, PON3, DCXR, GGT6, SHMT2, PFKL, OSBPL6, PPARA, PRXL2B, FADS2, POR, C1QTNF9B,
TECRL, UCHL1, SULT1A3, NMNAT2, UPB1, NUDT12, CAMP, BPNT1, DECR1, ACSM5, PPARGC1A, PDK2, PDK4, NLRC4, ALDOB, FOLH1B, ST6GAL1, PPA2, PGK2, CYP7B1, PEX13, PTGS1, LIAS, APOA4, NMRK1,
HK3, TBXAS1, ATP2B4, PCK2, OGDHL, PECR, NCOR1, ACOT12, PDK1, SLC39A8, ABCC10, PTGDS, PYCR1, RENBP, MTHFR, PFKP, APIP, SULT1A4, MIR30C1, ACAT2, DHFR2, GIP, ABHD2, LDHC, ADHFE1,
ENO3, AHCY, OSBPL9, GAMT, ACADVL, HADHA, NOS3, ACOT2, GOT1, HACD4, NME1, ALDOA, OSBPL3, GAPDH, APOC2, BAAT, SCD, CTH, ELOVL1, AHCYL1, ABHD12, GPX1, CD74, HK1, ALKBH7,
HYKK, AFMID, HADH, OSBPL7, LPIN1, HPDL, IRS2, MAPKAPK2, UGT2A3, SLC25A44, IVD, ANGPTL3, ACTN3, FAHD1, HAL, ARL2, PRKAA1

Set: GOBP_OXOACID_METABOLIC_PROCESS
oxoacid metabolic process
Exact source: GO:0043436
